Disease: lipid metabolism disorder
Species: Mus musculus
Database: Alliance of Genome Resources disease annotations
Description: An inherited metabolic disorder that involves the creation and degradation of lipids.
Identifier: DOID:3146
Synonyms: fatty acid metabolism disorder; lipid metabolism disorders; lipid metabolism, inborn error; lipid metabolism, inborn errors
Parent terms: is a disease of metabolism; is a inherited metabolic disorder
Child terms with annotated genes: Barth syndrome (4); peroxisomal acyl-CoA oxidase deficiency (1); carnitine palmitoyltransferase II deficiency (1); alpha-methylacyl-CoA racemase deficiency (1); syndromic X-linked intellectual disability type 10 (1); long chain 3-hydroxyacyl-CoA dehydrogenase deficiency (1); mitochondrial short-chain enoyl-CoA hydratase 1 deficiency (1); desmosterolosis (1); medium chain acyl-CoA dehydrogenase deficiency (1); short chain acyl-CoA dehydrogenase deficiency (1); very long chain acyl-CoA dehydrogenase deficiency (2); multiple congenital anomalies-hypotonia-seizures syndrome (4); rhizomelic chondrodysplasia punctate type 4 (1); carnitine palmitoyltransferase I deficiency (1); mitochondrial trifunctional protein deficiency (2); carnitine-acylcarnitine translocase deficiency (1); MEND syndrome (1); CK syndrome (1); Refsum disease (3); familial hyperlipidemia (143); hypolipoproteinemia (13); lipoid proteinosis (1); Smith-Lemli-Opitz syndrome (2); steroid inherited metabolic disorder (42); lipomatosis (12); xanthomatosis (2); cerebrotendinous xanthomatosis (1); lipodystrophy (32); Dyslipidemias (150); Apolipoprotein E, Deficiency or Defect of (2); Glycosylphosphatidylinositol Deficiency (10); lipid storage disease (345)
Further genes annotated only to more specific terms: 523
Evidence codes: IEA electronic annotation

Associated genes (42):
- Acaca (acetyl-Coenzyme A carboxylase alpha): implicated via orthology, IEA based on ACACA (Hsa)
- Acat2 (acetyl-Coenzyme A acetyltransferase 2): implicated via orthology, IEA based on ACAT2 (Hsa)
- Acat3 (acetyl-Coenzyme A acetyltransferase 3): implicated via orthology, IEA based on ACAT2 (Hsa)
- Apoc2 (apolipoprotein C2): implicated via orthology, IEA based on APOC2 (Hsa)
- Apoc2l (apolipoprotein C2 like): implicated via orthology, IEA based on APOC2 (Hsa)
- Cpt1a (carnitine palmitoyltransferase 1a, liver): implicated via orthology, IEA based on CPT1A (Hsa)
- Cpt2 (carnitine palmitoyltransferase 2): implicated via orthology, IEA based on CPT2 (Hsa)
- Cyp2c29 (cytochrome P450, family 2, subfamily c, polypeptide 29): implicated via orthology, IEA based on CYP2C19 (Hsa)
- Cyp2c37 (cytochrome P450, family 2. subfamily c, polypeptide 37): implicated via orthology, IEA based on CYP2C19 (Hsa)
- Cyp2c38 (cytochrome P450, family 2, subfamily c, polypeptide 38): implicated via orthology, IEA based on CYP2C19 (Hsa)
- Cyp2c39 (cytochrome P450, family 2, subfamily c, polypeptide 39): implicated via orthology, IEA based on CYP2C19 (Hsa)
- Cyp2c50 (cytochrome P450, family 2, subfamily c, polypeptide 50): implicated via orthology, IEA based on CYP2C19 (Hsa)
- Dhcr24 (24-dehydrocholesterol reductase): implicated via orthology, IEA based on DHCR24 (Hsa)
- Fads1 (fatty acid desaturase 1): implicated via orthology, IEA based on fat-3 (Cel)
- Fads2 (fatty acid desaturase 2): implicated via orthology, IEA based on fat-3 (Cel)
- Fads2b (fatty acid desaturase 2B): implicated via orthology, IEA based on fat-3 (Cel)
- Fads3 (fatty acid desaturase 3): implicated via orthology, IEA based on fat-3 (Cel)
- Fitm1 (fat storage-inducing transmembrane protein 1): implicated via orthology, IEA based on Fitm (Dme)
- Fitm2 (fat storage-inducing transmembrane protein 2): implicated via orthology, IEA based on Fitm (Dme)
- Gpd1 (glycerol-3-phosphate dehydrogenase 1 (soluble)): implicated via orthology, IEA based on GPD1 (Hsa)
- Hadha (hydroxyacyl-CoA dehydrogenase trifunctional multienzyme complex subunit alpha): implicated via orthology, IEA based on Mtpα (Dme)
- Hadhb (hydroxyacyl-CoA dehydrogenase trifunctional multienzyme complex subunit beta): implicated via orthology, IEA based on Mtpβ (Dme)
- Hsd17b4 (hydroxysteroid (17-beta) dehydrogenase 4): implicated via orthology, IEA based on FOX2 (Sce)
- Isl1 (ISL1 transcription factor, LIM/homeodomain): marker via orthology, IEA based on Isl1 (Rno)
- Ldlr (low density lipoprotein receptor): implicated via orthology, IEA based on Ldlr (Rno)
- Lep (leptin): marker via orthology, IEA based on LEP (Hsa), Lep (Rno)
- Lepr (leptin receptor): implicated via orthology, IEA based on Lepr (Rno)
- Lpin1 (lipin 1): implicated via orthology, IEA based on PAH1 (Sce)
- Lpin2 (lipin 2): implicated via orthology, IEA based on PAH1 (Sce)
- Lpin3 (lipin 3): implicated via orthology, IEA based on PAH1 (Sce)
- Mat1a (methionine adenosyltransferase 1A): implicated via orthology, IEA based on sams-1 (Cel)
- Mat2a (methionine adenosyltransferase 2A): implicated via orthology, IEA based on sams-1 (Cel)
- Mthfr (methylenetetrahydrofolate reductase): implicated via orthology, IEA based on mthf-1 (Cel)
- Mvk (mevalonate kinase): implicated via orthology, IEA based on MVK (Hsa)
- Nadk2 (NAD kinase 2, mitochondrial): implicated via orthology, IEA based on NADK2 (Hsa)
- Nadsyn1 (NAD synthetase 1): implicated via orthology, IEA based on NADSYN1 (Hsa)
- Npy5r (neuropeptide Y receptor Y5): implicated via orthology, IEA based on NPY5R (Hsa)
- Pnlip (pancreatic lipase): implicated via orthology, IEA based on PNLIP (Hsa)
- Ppara (peroxisome proliferator activated receptor alpha): implicated via orthology, IEA based on PPARA (Hsa)
- Rbp4 (retinol binding protein 4, plasma): marker via orthology, IEA based on RBP4 (Hsa)
- Slc25a20 (solute carrier family 25 (mitochondrial carnitine/acylcarnitine translocase), member 20): implicated via orthology, IEA based on CRC1 (Sce)
- Tlr2 (toll-like receptor 2): implicated via orthology, IEA based on Tlr2 (Rno)
